Organism: Homo sapiens
Source: Harmonizome dataset GO Biological Process Annotations
Set type: biological process
Association: gene-biological process associations from curated gene annotations
Measurement: association by literature curation

Genes (104):
- ADCY6 (adenylate cyclase 6)
- ARHGAP24 (Rho GTPase activating protein 24)
- ARHGAP4 (Rho GTPase activating protein 4)
- ARHGDIA (Rho GDP dissociation inhibitor alpha)
- ARHGEF1 (Rho guanine nucleotide exchange factor 1)
- CAPZB (capping actin protein of muscle Z-line subunit beta)
- CBFA2T2 (CBFA2/RUNX1 partner transcriptional co-repressor 2)
- CCL21 (C-C motif chemokine ligand 21)
- CDK5 (cyclin dependent kinase 5)
- CDK5R1 (cyclin dependent kinase 5 regulatory subunit 1)
- CDKL3 (cyclin dependent kinase like 3)
- CIB1 (calcium and integrin binding 1)
- CIT (citron rho-interacting serine/threonine kinase)
- DAB1 (DAB adaptor protein 1)
- DCC (DCC netrin 1 receptor)
- DGUOK (deoxyguanosine kinase)
- DPYSL3 (dihydropyrimidinase like 3)
- DRAXIN (dorsal inhibitory axon guidance protein)
- EFNA1 (ephrin A1)
- EPHA4 (EPH receptor A4)
- EPHB2 (EPH receptor B2)
- EVI5L (ecotropic viral integration site 5 like)
- EVL (Enah/Vasp-like)
- FGF13 (fibroblast growth factor 13)
- FKBP4 (FKBP prolyl isomerase 4)
- GDI1 (GDP dissociation inhibitor 1)
- GFAP (glial fibrillary acidic protein)
- GFI1 (growth factor independent 1 transcriptional repressor)
- GORASP1 (golgi reassembly stacking protein 1)
- GSK3B (glycogen synthase kinase 3 beta)
- HDAC2 (histone deacetylase 2)
- HRG (histidine rich glycoprotein)
- INPP5J (inositol polyphosphate-5-phosphatase J)
- ITGA3 (integrin subunit alpha 3)
- ITGB1 (integrin subunit beta 1)
- ITM2C (integral membrane protein 2C)
- KANK1 (KN motif and ankyrin repeat domains 1)
- KATNA1 (katanin catalytic subunit A1)
- KIAA0319 (KIAA0319)
- KLK8 (kallikrein related peptidase 8)
- LGALS1 (galectin 1)
- LINGO1 (leucine rich repeat and Ig domain containing 1)
- LMTK1 (lemur tail kinase 1)
- LPAR1 (lysophosphatidic acid receptor 1)
- LRP4 (LDL receptor related protein 4)
- MAG (myelin associated glycoprotein)
- MBP (myelin basic protein)
- MT3 (metallothionein 3)
- NGEF (neuronal guanine nucleotide exchange factor)
- NGFR (nerve growth factor receptor)
- NR2F1 (nuclear receptor subfamily 2 group F member 1)
- NRP1 (neuropilin 1)
- NTN1 (netrin 1)
- OMG (oligodendrocyte myelin glycoprotein)
- PAFAH1B1 (platelet activating factor acetylhydrolase 1b regulatory subunit 1)
- PAQR3 (progestin and adipoQ receptor family member 3)
- PFN2 (profilin 2)
- PLK2 (polo like kinase 2)
- PLXNA3 (plexin A3)
- PLXNB3 (plexin B3)
- PMP22 (peripheral myelin protein 22)
- PRKCD (protein kinase C delta)
- PSEN1 (presenilin 1)
- PTEN (phosphatase and tensin homolog)
- PTK2 (protein tyrosine kinase 2)
- PTPRG (protein tyrosine phosphatase receptor type G)
- PTPRO (protein tyrosine phosphatase receptor type O)
- RAP1GAP (RAP1 GTPase activating protein)
- RAP1GAP2 (RAP1 GTPase activating protein 2)
- RAPGEF2 (Rap guanine nucleotide exchange factor 2)
- RHOA (ras homolog family member A)
- RNF6 (ring finger protein 6)
- RTN4 (reticulon 4)
- RTN4R (reticulon 4 receptor)
- RUFY3 (RUN and FYVE domain containing 3)
- SEMA3A (semaphorin 3A)
- SEMA3F (semaphorin 3F)
- SEMA4F (ssemaphorin 4F)
- SEMA5A (semaphorin 5A)
- SEZ6 (seizure related 6 homolog)
- SLIT1 (slit guidance ligand 1)
- SLIT2 (slit guidance ligand 2)
- SNAPIN (SNAP associated protein)
- SPART (spartin)
- SPOCK1 (SPARC (osteonectin), cwcv and kazal like domains proteoglycan 1)
- SPP1 (secreted phosphoprotein 1)
- SRGAP2C (SLIT-ROBO Rho GTPase activating protein 2C)
- STMN2 (stathmin 2)
- SYNGAP1 (synaptic Ras GTPase activating protein 1)
- TACSTD2 (tumor associated calcium signal transducer 2)
- TBC1D30 (TBC1 domain family member 30)
- TBC1D7 (TBC1 domain family member 7)
- TBX6 (T-box transcription factor 6)
- THY1 (Thy-1 cell surface antigen)
- TLX2 (T cell leukemia homeobox 2)
- TNR (tenascin R)
- TRPV4 (transient receptor potential cation channel subfamily V member 4)
- ULK1 (unc-51 like autophagy activating kinase 1)
- ULK2 (unc-51 like autophagy activating kinase 2)
- VIM (vimentin)
- WNT3 (Wnt family member 3)
- WNT3A (Wnt family member 3A)
- WNT5A (Wnt family member 5A)
- YWHAH (tyrosine 3-monooxygenase/tryptophan 5-monooxygenase activation protein eta)

Gene set: negative regulation of cell projection organization
Any process that stops, prevents, or reduces the frequency, rate or extent of a process involved in the formation, arrangement of constituent parts, or disassembly of cell projections. (Gene Ontology, GO_0031345)
Link: http://amigo.geneontology.org/amigo/term/GO:0031345
